# membrane (part 2 of 5)

Organism: Homo sapiens
Source: Gene Ontology annotations
Aspect: cellular component
Further genes annotated only to more specific terms: 4115
Evidence codes: EXP inferred from experiment; HDA high-throughput direct assay; IBA biological aspect of ancestor; IC inferred by curator; IDA direct assay; IEA electronic annotation; IMP mutant phenotype; IPI physical interaction; ISS sequence or structural similarity; NAS non-traceable author statement; RCA reviewed computational analysis; TAS traceable author statement

A lipid bilayer along with all the proteins and protein complexes embedded in it and attached to it.

Genes annotated directly, continued:
- DCD: located in, EXP PMID:23426625; IDA PMID:23426625; IEA
- DCHS1: located in, NAS PMID:9199196; IEA
- DCP1A: located in, HDA PMID:19946888
- DCP1B: located in, HDA PMID:19946888
- DCSTAMP: located in, NAS PMID:11169400; IEA
- DCT: located in, TAS PMID:8206391
- DCTN1: located in, HDA PMID:19946888
- DDOST (dolichyl-diphosphooligosaccharide--protein glycosyltransferase non-catalytic subunit): located in, HDA PMID:19946888
- DDX1: located in, HDA PMID:19946888
- DDX17: located in, HDA PMID:19946888
- DDX18: located in, HDA PMID:19946888
- DDX19A: located in, HDA PMID:19946888
- DDX19B: located in, HDA PMID:19946888
- DDX20: located in, HDA PMID:19946888
- DDX21: located in, HDA (part of mesenchymal stem cell; part of osteoblast) PMID:16210410; HDA PMID:19946888
- DDX24: located in, HDA PMID:19946888
- DDX39A: located in, HDA PMID:19946888
- DDX3Y: located in, HDA PMID:19946888
- DDX41: located in, HDA PMID:19946888
- DDX42 (DEAD-box helicase 42): located in, HDA PMID:19946888
- DDX47 (DEAD-box helicase 47): located in, HDA PMID:19946888
- DDX5: located in, HDA PMID:19946888
- DDX50 (DExD-box helicase 50): located in, HDA PMID:19946888
- DDX51: located in, HDA PMID:19946888
- DDX52: located in, HDA PMID:19946888
- DDX54: located in, HDA PMID:19946888
- DDX55: located in, HDA PMID:19946888
- DDX56: located in, HDA PMID:19946888
- DDX6: located in, HDA PMID:19946888
- DEF6: located in, HDA PMID:19946888
- DEFB1 (defensin beta 1): located in, IDA PMID:23938203; IEA
- DEFB106A: located in, IDA PMID:23938203; IEA
- DEGS1: located in, TAS PMID:9188692; IEA
- DERL1: located in, IDA PMID:15215855; HDA PMID:19946888
- DERL2: located in, HDA PMID:19946888
- DGAT1: located in, IDA PMID:32433610; IDA PMID:32433611; ISS; IEA
- DGAT2: located in, IDA PMID:11481335; IEA
- DGKA: located in, HDA PMID:19946888
- DGKE: is active in, IBA | located in, IDA PMID:19744926; HDA PMID:19946888; IDA PMID:23542698; IEA
- DGKG: located in, IDA PMID:8034597; IEA
- DHCR24: is active in, IBA | located in, HDA PMID:19946888
- DHCR7: located in, HDA PMID:19946888; IEA
- DHRS13: located in, HDA PMID:19946888
- DHRS7: located in, HDA PMID:19946888
- DHRS7B: is active in, IBA | located in, HDA PMID:19946888
- DHX34: located in, HDA PMID:19946888
- DHX38: located in, HDA PMID:19946888
- DHX9: located in, HDA (part of mesenchymal stem cell; part of osteoblast) PMID:16210410; HDA PMID:19946888
- DIO2: located in, IC PMID:9837913
- DIP2A: located in, IDA PMID:20054002
- DIP2B: located in, HDA PMID:19946888
- DIS3: located in, HDA PMID:19946888
- DISP3: located in, NAS PMID:15645143; IEA
- DLK1: is active in, IBA | located in, TAS PMID:8095043; IEA
- DLL3: located in, NAS PMID:10742114; IEA
- DLST: located in, HDA PMID:19946888
- DNAJA1: located in, HDA PMID:19946888; IDA PMID:21231916; IEA
- DNAJA4: located in, IDA PMID:21231916; IEA
- DNAJB11: located in, HDA PMID:19946888
- DNAJB12: located in, HDA PMID:19946888
- DNAJB14: located in, HDA PMID:19946888
- DNAJB6: located in, HDA PMID:19946888
- DNAJC1: located in, HDA PMID:19946888
- DNAJC10: located in, HDA PMID:19946888
- DNAJC13: located in, HDA (part of mesenchymal stem cell; part of osteoblast) PMID:16210410; HDA PMID:19946888
- DNAJC14: located in, HDA PMID:19946888
- DNAJC19: located in, NAS PMID:16055927
- DNAJC3: located in, HDA PMID:19946888
- DNAJC4: located in, NAS PMID:9473517; TAS PMID:9473517; IEA
- DNAJC5: is active in, IBA | located in, HDA PMID:19946888; ISS; IEA
- DNAJC7: located in, HDA PMID:19946888
- DNM1L: is active in, IBA | located in, HDA PMID:19946888
- DOCK10 (dedicator of cytokinesis 10): located in, HDA PMID:19946888
- DOCK2: located in, HDA PMID:19946888
- DOCK4: located in, IDA PMID:20679435
- DOCK8 (dedicator of cytokinesis 8): located in, HDA PMID:19946888
- DOCK9 (dedicator of cytokinesis 9): located in, HDA PMID:19946888
- DPAGT1: is active in, IBA | located in, IDA PMID:8179616; IEA; ISS
- DPM1: located in, HDA PMID:19946888; IDA PMID:9535917
- DPM3: located in, HDA PMID:19946888
- DPP10: located in, IDA PMID:12662155
- DPP4: located in, HDA PMID:19946888
- DPP6: located in, IDA PMID:18364354
- DPY19L1: located in, HDA PMID:19946888; IEA
- DPYSL2: colocalizes with, IDA PMID:20801876 | located in, IEA
- DRD4: located in, IDA PMID:7512953; IEA
- DRG1: located in, HDA PMID:19946888
- DRG2: located in, HDA PMID:19946888
- DSC1: located in, TAS PMID:7679953; IEA
- DSC3: located in, TAS PMID:7929347; IEA
- DSCAM: located in, TAS PMID:9426258
- DYNC1H1 (dynein cytoplasmic 1 heavy chain 1): located in, HDA PMID:19946888
- DYNC1LI1: located in, HDA PMID:19946888
- DYNC1LI2: located in, HDA PMID:19946888
- DYNLL1: located in, HDA PMID:19946888; IEA
- DYNLL2: located in, HDA PMID:19946888
- DYNLRB1 (dynein light chain roadblock-type 1): located in, HDA PMID:19946888
- ECE1: located in, HDA PMID:19946888; IDA PMID:7805846
- ECH1: located in, HDA PMID:19946888
- ECI2: located in, HDA PMID:19946888
- ECPAS: located in, HDA PMID:19946888
- EDA (ectodysplasin A): located in, TAS PMID:8696334; IEA
- EDAR: located in, NAS PMID:10431241; IEA
- EDC3: located in, HDA PMID:19946888
- EDC4: located in, HDA PMID:19946888
- EEF1A1: located in, HDA PMID:19946888
- EEF1G: located in, HDA PMID:19946888
- EEF2: located in, HDA PMID:19946888
- EFTUD2: located in, HDA PMID:19946888
- EGFR: located in, IDA PMID:12435727; IEA
- EHBP1L1: located in, HDA PMID:19946888
- EHD1 (EH domain containing 1): located in, HDA PMID:19946888
- EHD4: located in, HDA PMID:19946888
- EI24: located in, HDA PMID:19946888
- EIF2AK2: located in, HDA PMID:19946888
- EIF2AK3: located in, HDA PMID:19946888
- EIF2B1: located in, IDA PMID:9235896
- EIF2S1: located in, HDA PMID:19946888
- EIF3A: located in, HDA PMID:19946888
- EIF3D: located in, HDA PMID:19946888
- EIF3E: located in, HDA PMID:19946888
- EIF3F: located in, HDA PMID:19946888
- EIF3H (eukaryotic translation initiation factor 3 subunit H): located in, HDA PMID:19946888
- EIF3K: located in, HDA PMID:19946888
- EIF3L: located in, HDA PMID:19946888
- EIF4A1 (eukaryotic translation initiation factor 4A1): located in, HDA PMID:19946888
- EIF4A3: located in, HDA PMID:19946888
- EIF4EBP3: located in, HDA PMID:19946888
- EIF4ENIF1: located in, HDA PMID:19946888
- EIF4G1: located in, HDA PMID:19946888
- EIF4G2: located in, HDA PMID:19946888
- EIF4H: located in, HDA PMID:19946888
- EIF5A: located in, HDA PMID:19946888
- ELAVL1 (ELAV like RNA binding protein 1): located in, HDA PMID:19946888
- ELFN1 (extracellular leucine rich repeat and fibronectin type III domain containing 1): located in, EXP PMID:40576023; IEA
- ELMO1: located in, HDA PMID:19946888
- ELMO2: located in, IDA PMID:20679435; IEA
- ELMOD2: located in, HDA PMID:19946888
- ELOVL1: located in, HDA PMID:19946888; IEA
- ELOVL5: located in, HDA PMID:19946888; IEA
- EMC1: located in, IDA PMID:22119785
- EMC10: located in, IDA PMID:22119785
- EMC3: located in, IDA PMID:22119785; IEA
- EMC4: located in, IDA PMID:22119785
- EMC6: located in, IDA PMID:22119785; IEA
- EMC7: located in, NAS PMID:12975309; IDA PMID:22119785
- EMC8: located in, HDA PMID:19946888
- EMD (emerin): located in, HDA PMID:19946888
- EML4 (EMAP like 4): located in, HDA PMID:19946888
- EMP1: located in, TAS PMID:8884260; IEA
- EMP2: located in, TAS PMID:8884260; IEA
- ENDOD1: located in, HDA PMID:19946888
- ENO1: located in, IDA PMID:19433310; HDA PMID:19946888
- ENO2: located in, IDA PMID:19433310
- ENO3: located in, IDA PMID:19433310
- ENPP1 (ectonucleotide pyrophosphatase/phosphodiesterase 1): located in, TAS PMID:1315502; ISS
- ENPP4: located in, HDA PMID:19946888
- ENPP7: located in, NAS PMID:12885774
- ENTPD1 (ectonucleoside triphosphate diphosphohydrolase 1): located in, EXP PMID:10636909; HDA PMID:19946888; EXP PMID:8955160; IEA
- EPHA10: located in, NAS PMID:15777695; IEA
- EPHX3: located in, IDA PMID:22798687
- EPRS1 (glutamyl-prolyl-tRNA synthetase 1): located in, HDA PMID:19946888; EXP PMID:28178239; IEA
- EPS15: located in, HDA PMID:19946888
- EPS15L1 (epidermal growth factor receptor pathway substrate 15 like 1): located in, HDA PMID:19946888; IEA
- ERAP1: located in, NAS PMID:12748171; HDA PMID:19946888
- ERBB2: located in, NAS PMID:15609325; IEA
- ERCC6L: located in, HDA PMID:19946888
- ERG28: located in, NAS PMID:10449901; IEA
- ERGIC1: located in, HDA PMID:19946888; IEA
- ERGIC2: is active in, IBA | located in, HDA PMID:19946888; IEA
- ERGIC3 (ERGIC and golgi 3): located in, HDA PMID:19946888; IEA
- ERMP1: located in, HDA PMID:19946888
- ERO1A: located in, TAS PMID:10671517; HDA PMID:19946888
- ERP29: located in, HDA PMID:19946888
- ESR1: located in, NAS PMID:11960618
- ESYT1: located in, HDA PMID:19946888
- ESYT2 (extended synaptotagmin 2): located in, HDA PMID:19946888
- ETNK1: located in, HDA PMID:19946888
- EVL: located in, HDA PMID:19946888
- EXOC1: located in, HDA PMID:19946888
- EXOC2: located in, HDA PMID:19946888
- EXOC4: located in, HDA PMID:19946888
- EXOC7: located in, HDA PMID:19946888
- EXOC8: located in, HDA PMID:19946888
- EXOSC10: located in, HDA PMID:19946888
- EXT2: located in, HDA PMID:19946888; IEA
- EZR: located in, HDA PMID:19946888
- F10 (coagulation factor X): located in, NAS PMID:12524220; NAS PMID:14982929
- F11: located in, NAS PMID:9593722
- F3: located in, EXP PMID:12652293; IPI PMID:18640965; TAS PMID:3037536; IEA
- F5: located in, NAS PMID:14982929; HDA PMID:19946888
- F7: located in, IPI PMID:18640965
- F8: located in, NAS PMID:12524220
- F9: located in, NAS PMID:12524220; IDA PMID:8632006
- FA2H (fatty acid 2-hydroxylase): located in, IDA PMID:15337768; IEA
- FADS1: is active in, IBA | located in, NAS PMID:10601301; TAS PMID:10601301; HDA PMID:19946888
- FADS2: is active in, IBA | located in, HDA PMID:19946888; TAS PMID:9867867
- FADS3: is active in, IBA | located in, NAS PMID:10860662
- FAM120A (family with sequence similarity 120 member A): located in, HDA PMID:19946888
- FAM151A: located in, NAS PMID:12975309; IEA
- FANCI: located in, HDA PMID:19946888
- FAP: located in, EXP PMID:2172980; NAS PMID:9065413; IEA
- FARSA: located in, HDA PMID:19946888
- FARSB: located in, HDA PMID:19946888
- FASN: located in, HDA (part of mesenchymal stem cell; part of osteoblast) PMID:16210410; HDA PMID:19946888
- FBL: located in, HDA (part of mesenchymal stem cell; part of osteoblast) PMID:16210410
- FBXL2: located in, IDA PMID:15893726; IEA
- FCGR2C: located in, NAS PMID:2531080
- FCRL2: located in, NAS PMID:11162587
- FDFT1 (farnesyl-diphosphate farnesyltransferase 1): located in, TAS PMID:8474436; IEA
- FEN1: located in, HDA PMID:19946888
- FERMT3: located in, HDA PMID:19946888
- FGFR1: located in, NAS PMID:1652059; NAS PMID:1846977; NAS PMID:2159626; IEA
- FGFR2: located in, NAS PMID:1697263; NAS PMID:8676562; IEA
- FHOD1: located in, HDA PMID:19946888
- FIBCD1: located in, IDA PMID:19710473; IEA
- FIBP: located in, IDA PMID:9806903; TAS PMID:9806903
- FIS1: located in, HDA PMID:19946888
- FKBP11 (FKBP prolyl isomerase 11): located in, HDA PMID:19946888; IEA
- FKBP15: located in, HDA PMID:19946888; IDA PMID:22070227
- FKBP1A: located in, IDA PMID:12443530
- FKBP1B: located in, IDA PMID:12443530
- FKBP5 (FKBP prolyl isomerase 5): located in, HDA PMID:19946888
- FKBP8: is active in, IBA | located in, HDA PMID:19946888
- FLNA: located in, HDA PMID:19946888
- FLNB: located in, NAS PMID:8327473
- FLOT1: located in, HDA PMID:19946888; IEA
- FLOT2: located in, HDA PMID:19946888; IEA
- FLT3LG: located in, NAS PMID:8145851; NAS PMID:8180375; IEA
- FMNL1 (formin like 1): located in, HDA PMID:19946888
- FMO2: located in, IDA PMID:9804831
- FMR1: located in, HDA PMID:19946888
- FNDC3A: is active in, IBA | located in, HDA PMID:19946888
- FOLH1: located in, TAS PMID:8417812; NAS PMID:9375657; IEA
- FOLR1: located in, TAS PMID:10633085; TAS PMID:2768245
- FOLR3: located in, TAS PMID:8110752
- FPR1: located in, TAS PMID:2161213; IEA
- FPR2: located in, TAS PMID:9054386; IEA
- FPR3: located in, TAS PMID:8198572; IEA
- FRS2: located in, TAS PMID:9660748
- FRZB: located in, TAS PMID:8824257
- FSHR: located in, IDA PMID:24692546; TAS PMID:9020851; IEA
- FTL: located in, HDA PMID:19946888
- FUBP3: located in, HDA PMID:19946888
- FURIN: located in, HDA PMID:19946888; IEA
- FUT1: located in, TAS PMID:2118655; IEA
- FUT3: located in, IDA PMID:1977660; IEA
- FUT4: located in, TAS PMID:1716630; IEA
- FUT7: located in, HDA PMID:19946888; TAS PMID:8207002; IEA
- FUT8: located in, HDA PMID:19946888; IEA
- FXR1: located in, HDA PMID:19946888
- FXR2: located in, HDA PMID:19946888
- FXYD5: located in, IDA PMID:11756660; IEA
- FYCO1: located in, HDA PMID:19946888
- FZD7: located in, TAS PMID:9707618; IEA
- FZD8: located in, TAS PMID:11295046; IEA
- FZD9: located in, TAS PMID:9147651; IEA
- G6PC1: is active in, IBA | located in, IDA PMID:10318794
- G6PC3: is active in, IBA | located in, HDA PMID:19946888
- G6PD (glucose-6-phosphate dehydrogenase): located in, HDA PMID:19946888; IEA
- GAA: located in, HDA PMID:19946888; IEA
- GAK (cyclin G associated kinase): located in, HDA PMID:19946888
- GAL3ST1: located in, TAS PMID:9030544; IEA
- GAL3ST2: located in, TAS PMID:11029462; IEA
- GAL3ST3: located in, NAS PMID:11323440; IEA
- GAL3ST4: located in, IDA PMID:11333265; NAS PMID:11333265; IEA
- GALK1 (galactokinase 1): located in, HDA PMID:19946888
- GALNT1: located in, HDA PMID:19946888
- GALNT2: located in, HDA PMID:19946888
- GALNT3: located in, TAS PMID:8663203
- GALNT7: located in, HDA PMID:19946888
- GALR1: located in, TAS PMID:7524088; IEA
- GALR2: located in, TAS PMID:9480833; IEA
- GALR3: located in, TAS PMID:9722565; IEA
- GANAB: located in, HDA PMID:19946888
- GAPDH: located in, EXP PMID:12829261; HDA PMID:19946888; IEA
- GAS1: located in, NAS PMID:8127893; IEA
- GBA2: located in, NAS PMID:11489889; IDA PMID:17105727; IEA
- GBF1: located in, HDA PMID:19946888; IEA
- GBP5: located in, HDA PMID:19946888
- GCC2: located in, HDA PMID:19946888
- GCGR: located in, TAS PMID:8144028; IEA
- GCN1: located in, HDA PMID:19946888
- GCNT1: located in, TAS PMID:1329093; IEA
- GCNT2: located in, TAS PMID:8449405; IEA
- GCNT3: located in, TAS PMID:9988682; IEA
- GDAP1: located in, HDA PMID:19946888
- GDE1: located in, TAS PMID:10760272; IEA
- GDPD1: located in, HDA PMID:19946888; IEA
- GEMIN4: located in, HDA PMID:19946888
- GEMIN5: located in, HDA PMID:19946888
- GGA1: located in, HDA PMID:19946888
- GGCX: located in, TAS PMID:1749935
- GHDC: located in, HDA PMID:19946888
- GHR: located in, IDA PMID:1549776; IEA
- GHRHR: located in, IDA PMID:1333056; IEA
- GIGYF2: is active in, IBA | located in, HDA PMID:19946888; IEA
- GIPC1 (GIPC PDZ domain containing family member 1): located in, HDA PMID:19946888; EXP PMID:9770488; ISS; IEA
- GIPR: located in, TAS PMID:7556958; IEA
- GIT1: located in, HDA PMID:19946888
- GLE1: located in, HDA PMID:19946888
- GLG1: located in, HDA PMID:19946888; IEA
- GLIPR1: located in, HDA PMID:19946888; IEA
- GLP1R: located in, TAS PMID:8405712; IEA
- GLP2R (glucagon like peptide 2 receptor): located in, TAS PMID:9990065; IEA
- GLRA1: located in, NAS PMID:15952785; IEA
- GLT8D1: located in, HDA PMID:19946888
- GNA13: located in, HDA PMID:19946888
- GNAI2: located in, HDA PMID:19946888; IEA
- GNAI3: located in, HDA PMID:19946888
- GNAS: located in, IDA (part of platelet) PMID:12719376; IDA PMID:7997272; HDA PMID:19946888; ISS
- GNAT1: located in, NAS PMID:7822269; ISS; ISS (part of pinealocyte; part of pineal body); IEA
- GNB2: located in, HDA PMID:19946888
- GNG5: located in, HDA PMID:19946888
- GNL2: located in, HDA PMID:19946888
- GNL3: located in, HDA PMID:19946888
- GNL3L: located in, HDA PMID:19946888
- GNPAT: located in, HDA PMID:19946888
- GNRHR: located in, TAS PMID:9259321; IEA
- GOLGA3: located in, HDA PMID:19946888
- GOLGA5: located in, HDA PMID:19946888; IDA PMID:9915833
- GOLGB1: located in, HDA PMID:19946888; TAS PMID:7691276
- GOLIM4: is active in, IBA | located in, HDA PMID:19946888; IDA PMID:9201717; TAS PMID:9201717; IEA
- GOLT1B (golgi transport 1B): is active in, IBA | located in, HDA PMID:19946888
- GOPC: is active in, IBA | located in, IDA PMID:11707463
- GORASP2: located in, TAS PMID:21515684
- GOSR1: located in, HDA PMID:19946888; IEA
- GOSR2: located in, HDA PMID:19946888; IEA
- GP1BA (glycoprotein Ib platelet subunit alpha): located in, IDA PMID:15297306; IEA
- GPAA1: located in, HDA PMID:19946888; IEA
- GPAT4: located in, IDA PMID:18238778; NAS PMID:18238778; HDA PMID:19946888
- GPC5: located in, TAS PMID:7657705
- GPI: located in, HDA PMID:19946888
- GPNMB: located in, IDA PMID:12609765; TAS PMID:7814155
- GPR137B: located in, TAS PMID:9521871
- GPR143 (G protein-coupled receptor 143): located in, TAS PMID:10471510; TAS PMID:7647783; IEA
- GPR171: located in, NAS PMID:9370294; IEA
- GPR18: located in, NAS PMID:9205118; IEA
- GPR37L1: located in, NAS PMID:9539149; IEA
- GRAMD1B: located in, HDA PMID:19946888
- GRHL2: located in, EXP PMID:25152456; IEA
- GRIN3A (glutamate ionotropic receptor NMDA type subunit 3A): located in, NAS PMID:11880201; IDA PMID:17997397; IEA
- GRK2: located in, HDA PMID:19946888; ISS; IEA
- GRK6: located in, HDA PMID:19946888; IEA
- GRM7: located in, IDA PMID:12746871; IEA
- GRN: located in, IDA PMID:28073925
- GSDMA: is active in, IDA PMID:35110732; IDA PMID:35545676
- GSDMD (gasdermin D): is active in, IDA PMID:32109412; IDA PMID:33883744
- GSDME: is active in, IDA PMID:28459430; IBA | located in, IDA PMID:28045099
- GSTK1: located in, HDA PMID:19946888
- GTF2I (general transcription factor IIi): located in, HDA PMID:19946888
- GTF3C1: located in, HDA PMID:19946888
- GTPBP1: located in, HDA PMID:19946888
- GTPBP4: located in, HDA (part of mesenchymal stem cell; part of osteoblast) PMID:16210410; HDA PMID:19946888
- GTSE1: located in, HDA PMID:19946888
- GUSB: located in, HDA PMID:19946888
- GYG1: located in, HDA PMID:19946888
- GYPA: located in, TAS PMID:3456608; IEA
- GYPC: is active in, IBA | located in, HDA PMID:19946888; IEA
- GYS1: located in, HDA PMID:19946888
- GZMB: located in, HDA PMID:19946888
- GZMH: located in, HDA PMID:19946888
- GZMM: located in, HDA PMID:19946888
- H3C1: located in, HDA PMID:19946888
- H4C1: located in, HDA PMID:19946888
- HACL2: located in, HDA PMID:19946888
- HAS3: located in, TAS PMID:9083017
- HBA1: located in, HDA PMID:19946888
- HBS1L: located in, HDA PMID:19946888
- HCAR1: is active in, IEA | located in, IEA
- HCCS: located in, IDA PMID:23150584; IEA
- HCFC1: located in, HDA PMID:19946888
- HEATR1: located in, HDA PMID:19946888
- HEATR5B: located in, HDA PMID:19946888
- HECA: located in, HDA PMID:19946888
- HELZ: located in, HDA PMID:19946888
- HELZ2: located in, HDA PMID:19946888
- HERC2: located in, HDA PMID:19946888
- HERPUD1: located in, HDA PMID:19946888; IEA
- HEXA: located in, HDA PMID:19946888; IEA
- HEXB: located in, HDA PMID:19946888; IEA
- HGF: located in, HDA PMID:19946888
- HIP1: located in, TAS PMID:9147654
- HK2: located in, HDA PMID:19946888
- HLA-A: located in, HDA PMID:19946888
- HLA-B: located in, HDA PMID:19946888; TAS PMID:3011411
- HLA-C: located in, HDA PMID:19946888
- HLA-DMA: located in, HDA PMID:19946888; IEA
- HLA-DPB1: located in, HDA PMID:19946888; IEA
- HLA-DQA1: located in, HDA PMID:19946888; IEA
- HLA-DQB1 (major histocompatibility complex, class II, DQ beta 1): located in, HDA PMID:19946888; NAS PMID:2998758; IEA
- HLA-DRB1: located in, TAS PMID:11144299; HDA PMID:19946888; NAS PMID:3129499; IEA
- HLA-DRB3: located in, HDA PMID:19946888; IEA
- HLA-F: located in, HDA PMID:19946888
- HLA-G: located in, HDA PMID:19946888
- HLTF: located in, HDA PMID:19946888
- HM13: located in, EXP PMID:12077416; EXP PMID:15385547; HDA PMID:19946888; IEA
- HMGCLL1: located in, IDA PMID:22865860
- HMMR: located in, HDA PMID:19946888
- HMOX1: located in, TAS PMID:3345742
- HMOX2: located in, HDA PMID:19946888
- HNRNPA1: located in, HDA PMID:19946888
- HNRNPA2B1: located in, HDA PMID:19946888
- HNRNPC (heterogeneous nuclear ribonucleoprotein C): located in, HDA (part of mesenchymal stem cell; part of osteoblast) PMID:16210410
- HNRNPF: located in, HDA PMID:19946888
- HNRNPH1: located in, HDA PMID:19946888
- HNRNPH2: located in, HDA PMID:19946888
- HNRNPK (heterogeneous nuclear ribonucleoprotein K): located in, HDA PMID:19946888
- HNRNPL: located in, HDA PMID:19946888
- HNRNPLL: located in, HDA PMID:19946888
- HNRNPM: located in, HDA PMID:19946888
- HNRNPU: located in, HDA (part of mesenchymal stem cell; part of osteoblast) PMID:16210410; HDA PMID:19946888
- HNRNPUL2: located in, HDA PMID:19946888
- HPN: located in, IDA PMID:19843851; IEA
- HPS4: located in, IDA PMID:12756248
- HPS6: located in, HDA PMID:19946888
- HS2ST1: located in, HDA PMID:19946888; IEA
- HS3ST2: located in, TAS PMID:9988767
- HS3ST3A1: located in, TAS PMID:9988767
- HS3ST5: located in, NAS PMID:12138164
- HSD11B1: located in, HDA PMID:19946888
- HSD17B4: located in, HDA (part of mesenchymal stem cell; part of osteoblast) PMID:16210410
- HSD3B2: located in, NAS PMID:1944309
- HSDL2: located in, HDA PMID:19946888
- HSP90AA1: located in, HDA PMID:19946888
- HSP90AB1: located in, HDA PMID:19946888
- HSP90B1: located in, HDA PMID:19946888
- HSPA14: located in, HDA PMID:19946888
- HSPA2: located in, HDA PMID:19946888
- HSPA5 (heat shock protein family A (Hsp70) member 5): is active in, IBA | located in, HDA PMID:19946888
- HSPA8: located in, HDA PMID:19946888
- HSPD1: located in, HDA PMID:19946888; IEA
- HSPE1: located in, HDA (part of mesenchymal stem cell; part of osteoblast) PMID:16210410
- HTR4: located in, IDA PMID:16102731; IEA
- HTRA2 (HtrA serine peptidase 2): located in, IDA PMID:24798695; IEA
- HUWE1: located in, HDA PMID:19946888
- HVCN1: located in, IDA PMID:16554753; IEA
- HYOU1: located in, HDA PMID:19946888
- IARS1: located in, HDA (part of mesenchymal stem cell; part of osteoblast) PMID:16210410; HDA PMID:19946888
- IBSP: located in, HDA (part of mesenchymal stem cell; part of osteoblast) PMID:16210410
- ICAM1: located in, HDA PMID:19946888; IEA
- ICAM2: located in, HDA PMID:19946888; IEA
- ICAM4 (intercellular adhesion molecule 4 (Landsteiner-Wiener blood group)): located in, TAS PMID:6431896; IEA
- ICOSLG: located in, NAS PMID:12145647
- IER3IP1: located in, HDA PMID:19946888
- IFI16: located in, HDA PMID:19946888
- IFI35: located in, IDA PMID:10950963
- IFITM1: located in, HDA PMID:19946888; IEA
- IFNGR1: is active in, IDA PMID:28883123 | located in, IEA
- IFNLR1: located in, NAS PMID:12483210; IEA
- IFT122: located in, HDA PMID:19946888
- IGF1R: located in, IDA PMID:8452530; IEA
- IGF2R: located in, HDA PMID:19946888; IEA
- IGHMBP2: located in, HDA PMID:19946888
- IGLL1: located in, NAS PMID:2501791
- IGSF1 (immunoglobulin superfamily member 1): located in, IDA PMID:11266516; IEA
- IGSF3: is active in, IBA; IEA | located in, IEA
- IGSF8: is active in, IBA | located in, IDA PMID:11504738; HDA PMID:19946888
- IKBIP: located in, HDA PMID:19946888
- IL10RB: located in, TAS PMID:9312047; IEA
- IL11RA: located in, EXP PMID:26876177; IEA
- IL15RA: located in, EXP PMID:10480910; IEA
- IL17RB: located in, NAS PMID:10815801
- IL18R1: located in, EXP PMID:14528293; IEA
- IL1R1: located in, IDA PMID:16477012; IEA
- IL1RAP: located in, HDA PMID:19946888
- IL21R: located in, NAS PMID:11081504; IEA
- IL2RB (interleukin 2 receptor subunit beta): located in, HDA PMID:19946888; IEA
- IL2RG: located in, HDA PMID:19946888; IEA
- IL31RA: located in, NAS PMID:11877449
- IL32: located in, HDA PMID:19946888
- IL5RA: located in, TAS PMID:1495999; IEA
- IL6ST: located in, HDA PMID:19946888; IEA
- ILF2: located in, HDA PMID:19946888
- ILF3: located in, HDA PMID:19946888
- ILK: located in, HDA PMID:19946888
- IMMT: located in, HDA PMID:19946888
- IMPDH2: located in, HDA PMID:19946888
- INPP5A (inositol polyphosphate-5-phosphatase A): located in, IDA PMID:8006039; NAS PMID:8006039
- INPP5B: is active in, IBA | located in, IDA PMID:7721860; IEA
- INPP5D: located in, EXP PMID:10822173; IEA
- INPP5K: located in, IDA PMID:12536145; HDA PMID:19946888
- INPPL1: located in, EXP PMID:11739414; IEA
- INSR: located in, IDA PMID:8452530; IEA
- INTS1: located in, HDA PMID:19946888
- INTS2: located in, HDA PMID:19946888
- INTS5: located in, HDA PMID:19946888
- IPO4: located in, HDA PMID:19946888
- IPO5: located in, HDA PMID:19946888
- IPO7: located in, HDA PMID:19946888
- IPO9: located in, HDA PMID:19946888
- IQSEC1 (IQ motif and Sec7 domain ArfGEF 1): located in, HDA PMID:19946888
- IRAG2: located in, HDA PMID:19946888; TAS PMID:8798562
- IRF4: located in, HDA PMID:19946888
- ITCH: located in, HDA PMID:19946888; IEA
- ITGA1: located in, HDA PMID:19946888; IEA
- ITGA11 (integrin subunit alpha 11): located in, HDA (part of mesenchymal stem cell; part of osteoblast) PMID:16210410; IEA
- ITGA4: located in, HDA PMID:19946888; IEA
- ITGAL: located in, HDA PMID:19946888
- ITGAX: located in, HDA PMID:19946888
- ITGB1: located in, HDA PMID:19946888; IEA
- ITGB1BP1: located in, NAS PMID:9281591
- ITGB2: located in, HDA PMID:19946888
- ITGB3BP: located in, TAS PMID:7593198
- ITGB7: located in, HDA PMID:19946888
- ITM2B (integral membrane protein 2B): located in, HDA PMID:19946888
- ITPR1: located in, HDA PMID:19946888; IEA
- ITPR2: located in, HDA PMID:19946888; IEA
- ITPR3: located in, HDA PMID:19946888; IEA
- ITPRIP: is active in, IBA | located in, HDA PMID:19946888
- ITPRIPL1: is active in, IBA | located in, HDA PMID:19946888
- IZUMO1: located in, IDA PMID:15759005; IEA
- JAG1: colocalizes with, IMP PMID:22465068 | located in, TAS PMID:9268641; IEA
- JAKMIP1: located in, IDA PMID:14718537; IEA
- JOSD1: located in, HDA PMID:19946888
- JPH3: located in, NAS PMID:10891348
- JTB: located in, TAS PMID:10321732; IEA
- KATNB1: located in, HDA PMID:19946888
- KCNA1: is active in, IBA | located in, EXP PMID:11086297; IEA
- KCNA4: is active in, IBA | located in, IEA; ISS
- KCNA7: is active in, IBA | located in, IEA; ISS
- KCNAB2: located in, IDA PMID:11086297; EXP PMID:21357749; IEA
- KCNE5 (potassium voltage-gated channel subfamily E regulatory subunit 5): located in, EXP PMID:20533308; IEA
- KCNH3: located in, NAS PMID:10455180; IEA
- KCNJ10: located in, EXP PMID:24561201; IEA
- KCNJ12: located in, IDA PMID:20921230; IEA
- KCNJ16: located in, EXP PMID:24561201; IEA
- KCNJ2: located in, IDA PMID:20921230; IEA
- KCNJ5: located in, EXP PMID:24037882; IEA
- KCNK1: located in, IDA PMID:22282804; IEA
- KCNMA1: located in, IDA PMID:11880513; IDA PMID:7573516; IDA PMID:7877450; IEA
- KCNN2: located in, NAS PMID:10991935; IEA
- KCNQ1: is active in, IBA | located in, NAS PMID:25441029; IEA
- KDM3A: located in, HDA PMID:19946888
- KDSR: located in, HDA PMID:19946888
- KEL: located in, TAS PMID:9647734; IEA
- KHDRBS1: located in, IDA PMID:1374686; HDA PMID:19946888; IEA
- KHSRP: located in, HDA PMID:19946888
- KIAA2013: located in, HDA PMID:19946888; IEA
- KIDINS220: located in, HDA PMID:19946888; IEA
- KIF11: located in, HDA PMID:19946888
- KIF14: located in, HDA PMID:19946888
- KIF15: located in, HDA PMID:19946888
- KIF2A: located in, HDA PMID:19946888
- KIF2C: located in, HDA PMID:19946888
- KIF3B (kinesin family member 3B): located in, HDA PMID:19946888
- KIF4A: located in, HDA PMID:19946888
- KIF5A: located in, HDA PMID:19946888; TAS PMID:7514426
- KIF5B: located in, HDA PMID:19946888
- KIFC1: located in, HDA PMID:19946888
- KIR2DL3 (killer cell immunoglobulin like receptor, two Ig domains and long cytoplasmic tail 3): located in, TAS PMID:7749980
- KIR2DL4: located in, HDA PMID:19946888
- KIR2DS1: located in, NAS PMID:8627176
- KIR2DS2: located in, NAS PMID:8627176
- KIR2DS5: located in, IDA PMID:18624290
- KIRREL2: located in, NAS PMID:12837264
- KISS1R: located in, IDA PMID:11387329; IEA
- KL: located in, TAS PMID:11792841
- KLC1: located in, HDA PMID:19946888
- KLC2: located in, HDA PMID:19946888
- KLRF1: located in, TAS PMID:10671213; IEA
- KLRG1: located in, TAS PMID:9842918
- KLRK1: located in, TAS PMID:9683661
- KPNA2: located in, HDA PMID:19946888
- KPNA6: located in, HDA PMID:19946888
- KPNB1: located in, HDA PMID:19946888
- KRAS: located in, HDA PMID:19946888; IEA
- KREMEN1 (kringle containing transmembrane protein 1): located in, TAS PMID:11267660
- KRR1: located in, HDA PMID:19946888
- KRT1: located in, IDA PMID:11290596; HDA PMID:19946888
- KRT10: located in, HDA PMID:19946888
- KRT2: located in, HDA PMID:19946888
- KRT5: located in, HDA PMID:19946888
- KRT6A: located in, HDA PMID:19946888
- KRT9: located in, HDA PMID:19946888
- KSR1: is active in, IBA | located in, HDA PMID:19946888; EXP PMID:20679487; IDA PMID:22572157; IEA
- KTN1: located in, HDA PMID:19946888; TAS PMID:7787243; TAS PMID:7787244
- L2HGDH: located in, IDA PMID:16005139
- LAMA1: located in, IDA (part of epithelial cell of lung) PMID:16677310
- LAMC3: located in, TAS PMID:10225960
- LAMP1: located in, HDA PMID:19946888; TAS PMID:3174652; IEA
- LAMP2: located in, IDA PMID:15297306; IDA PMID:23093945; IEA
- LARP1: located in, HDA PMID:19946888
- LARP4: located in, HDA PMID:19946888
- LARP4B: located in, HDA PMID:19946888
- LAS1L: located in, HDA PMID:19946888
- LAT: located in, IDA PMID:12646565; IEA
- LAX1: located in, IDA PMID:12359715; HDA PMID:19946888
- LBR: located in, IDA PMID:15698635; HDA PMID:19946888; IEA
- LCLAT1: located in, HDA PMID:19946888
- LDHA: located in, HDA PMID:19946888
- LDHB: located in, HDA PMID:19946888
- LDLR (low density lipoprotein receptor): located in, HDA PMID:19946888
- LDLRAD4: located in, NAS PMID:9479497
- LEMD2: located in, HDA PMID:19946888; TAS (part of nuclear inner membrane) PMID:28242692
- LEMD3: located in, IDA PMID:10671519; TAS PMID:10671519
- LGALS3: located in, HDA PMID:19946888

Identifier: GO:0016020
Parent terms: is a cellular anatomical structure
Child terms with annotated genes: annulate lamellae (5); plasma membrane (5970); clathrin-coated pit (73); outer membrane (274); extrinsic component of membrane (169); organelle membrane (3921); phagophore assembly site membrane (20); nuclear outer membrane-endoplasmic reticulum membrane network (1317); coated membrane (96); side of membrane (672); plasma membrane region (1373); membrane protein complex (1307); membrane microdomain (303)
